Organism: Bos taurus
Source: Gene Ontology annotations
Aspect: biological process
Evidence codes: IBA biological aspect of ancestor; IEA electronic annotation; ISS sequence or structural similarity

Genes annotated directly (2):
- BMP4 (bone morphogenetic protein 4): involved in, IEA; ISS
- FOXP2 (forkhead box P2): involved in, IBA

Genes annotated directly: involved in, IEA (5):
- STRA6 (signaling receptor and transporter of retinol STRA6)
- PTCH1 (patched 1)
- SHH (sonic hedgehog signaling molecule)
- ENG (endoglin)
- SMO (smoothened, frizzled class receptor)

Further genes annotated to more specific terms (4):
EFEMP2, MYLK, OSR1, PROX1

GO term: smooth muscle tissue development
The process whose specific outcome is the progression of smooth muscle over time, from its formation to the mature structure.
Identifier: GO:0048745
Parent terms: is a muscle tissue development
Child terms with annotated genes: aorta smooth muscle tissue morphogenesis (3); kidney smooth muscle tissue development (1)
